Organism: Homo sapiens
Source: Human Protein Atlas

Genes (289):
- ABCB1: (cancer enhanced, 35.2 pTPM)
- ABCB5 (ATP binding cassette subfamily B member 5): (group enriched, 9.7 pTPM)
- ABI3BP: (cancer enhanced, 61.7 pTPM)
- ACE2: (group enriched, 68.1 pTPM)
- ACMSD: (group enriched, 73.1 pTPM)
- ACSM2A: (group enriched, 150.0 pTPM)
- ACSM2B: (group enriched, 85.4 pTPM)
- ACSM5 (acyl-CoA synthetase medium chain family member 5): (group enriched, 26.1 pTPM)
- ACY3: (cancer enhanced, 40.5 pTPM)
- ADAM7 (ADAM metallopeptidase domain 7): (cancer enhanced, 1.7 pTPM)
- AGXT2: (group enriched, 23.5 pTPM)
- AIF1L: (cancer enhanced, 200.2 pTPM)
- AJAP1: (cancer enhanced, 5.3 pTPM)
- ALAS2: (cancer enhanced, 1.9 pTPM)
- ALDH1A1: (cancer enhanced, 745.7 pTPM)
- ALDH8A1: (group enriched, 46.0 pTPM)
- ALPK2: (group enriched, 9.1 pTPM)
- AMACR: (group enriched, 398.6 pTPM)
- AMN: (cancer enhanced, 89.3 pTPM)
- ANKRD2: (group enriched, 22.1 pTPM)
- ANPEP: (cancer enhanced, 311.1 pTPM)
- APBB1IP: (cancer enhanced, 42.2 pTPM)
- AQP1: (cancer enhanced, 736.6 pTPM)
- AQP2: (cancer enhanced, 7.2 pTPM)
- ARHGAP24: (cancer enhanced, 46.6 pTPM)
- BBOX1: (group enriched, 124.5 pTPM)
- BCHE: (group enriched, 18.8 pTPM)
- BCO1: (cancer enhanced, 7.0 pTPM)
- BHMT: (group enriched, 44.7 pTPM)
- BHMT2 (betaine--homocysteine S-methyltransferase 2): (group enriched, 92.0 pTPM)
- BICC1: (cancer enhanced, 64.6 pTPM)
- BICDL1: (cancer enhanced, 96.1 pTPM)
- BIN1: (cancer enhanced, 183.3 pTPM)
- C1QTNF3: (cancer enhanced, 44.4 pTPM)
- C4A: (group enriched, 32.8 pTPM)
- C9orf50: (cancer enhanced, 2.1 pTPM)
- CABP1: (group enriched, 18.6 pTPM)
- CATIP: (cancer enhanced, 8.9 pTPM)
- CCDC148 (coiled-coil domain containing 148): (cancer enhanced, 1.9 pTPM)
- CCDC198: (group enriched, 82.9 pTPM)
- CDH16 (cadherin 16): (cancer enhanced, 226.9 pTPM)
- CDH4: (group enriched, 1.9 pTPM)
- CDH6: (group enriched, 79.9 pTPM)
- CDHR2: (cancer enhanced, 27.4 pTPM)
- CDKL2: (group enriched, 4.9 pTPM)
- CHL1: (cancer enhanced, 36.5 pTPM)
- CLCN5: (cancer enhanced, 18.7 pTPM)
- CLDN2: (cancer enhanced, 221.1 pTPM)
- CLSTN2: (group enriched, 7.8 pTPM)
- CLTRN: (group enriched, 266.7 pTPM)
- CNTN6: (group enriched, 11.5 pTPM)
- COL4A3: (group enriched, 7.2 pTPM)
- COLEC10: (cancer enhanced, 2.1 pTPM)
- CREB5: (cancer enhanced, 25.0 pTPM)
- CRYAB: (group enriched, 7571.6 pTPM)
- CTXN3: (group enriched, 1.8 pTPM)
- CUBN: (group enriched, 17.8 pTPM)
- CXCL6: (cancer enhanced, 39.9 pTPM)
- CYS1: (cancer enhanced, 133.4 pTPM)
- CYSLTR2: (cancer enhanced, 20.2 pTPM)
- DCAF12L1: (cancer enhanced, 3.2 pTPM)
- DCDC2: (cancer enhanced, 36.9 pTPM)
- DEFB1: (group enriched, 690.1 pTPM)
- DMGDH: (group enriched, 17.0 pTPM)
- DNM1 (dynamin 1): (cancer enhanced, 46.0 pTPM)
- DOC2A: (cancer enhanced, 20.1 pTPM)
- DRC7: (group enriched, 10.7 pTPM)
- DSCAML1: (cancer enhanced, 5.3 pTPM)
- DYNC2LI1: (cancer enhanced, 92.6 pTPM)
- EHHADH: (group enriched, 39.8 pTPM)
- ELFN2 (extracellular leucine rich repeat and fibronectin type III domain containing 2): (cancer enhanced, 5.3 pTPM)
- EMX1: (group enriched, 20.1 pTPM)
- EMX2 (empty spiracles homeobox 2): (group enriched, 62.1 pTPM)
- ENAM: (group enriched, 4.8 pTPM)
- ENPEP: (group enriched, 24.5 pTPM)
- ENSG00000260272: (cancer enhanced, 4.0 pTPM)
- ENSG00000283321: (cancer enhanced, 9.6 pTPM)
- ENSG00000284956: (cancer enhanced, 8.5 pTPM)
- ENTREP2: (cancer enriched, 3.4 pTPM)
- EPCIP: (group enriched, 8.5 pTPM)
- EPHA7: (cancer enhanced, 9.6 pTPM)
- ERFE: (cancer enhanced, 31.9 pTPM)
- ERVV-1: (cancer enhanced, 2.2 pTPM)
- ERVV-2: (cancer enhanced, 3.9 pTPM)
- EVC: (cancer enhanced, 52.0 pTPM)
- FABP3: (group enriched, 50.9 pTPM)
- FAM131C: (group enriched, 26.7 pTPM)
- FCAMR: (cancer enhanced, 20.5 pTPM)
- FHL1: (cancer enhanced, 624.9 pTPM)
- FIBIN: (group enriched, 48.2 pTPM)
- FIGNL2: (cancer enhanced, 5.0 pTPM)
- FLRT3: (cancer enhanced, 48.6 pTPM)
- FMO1: (group enriched, 48.5 pTPM)
- FXYD2: (group enriched, 2051.2 pTPM)
- FXYD4: (group enriched, 30.5 pTPM)
- FXYD6-FXYD2: (group enriched, 6.1 pTPM)
- GAL3ST1: (group enriched, 62.5 pTPM)
- GALNT11: (cancer enhanced, 271.2 pTPM)
- GALNT14 (polypeptide N-acetylgalactosaminyltransferase 14): (group enriched, 97.1 pTPM)
- GDA: (cancer enhanced, 69.4 pTPM)
- GGT1 (gamma-glutamyltransferase 1): (cancer enhanced, 231.9 pTPM)
- GLDC: (cancer enhanced, 115.3 pTPM)
- GLIS1: (cancer enhanced, 7.5 pTPM)
- GLIS2: (cancer enhanced, 33.3 pTPM)
- GLYAT: (group enriched, 153.7 pTPM)
- GLYATL1: (group enriched, 23.2 pTPM)
- GPD1: (cancer enhanced, 50.6 pTPM)
- GRM5: (cancer enhanced, 2.4 pTPM)
- GRM8: (group enriched, 3.8 pTPM)
- GSG1: (group enriched, 4.3 pTPM)
- HAO2: (group enriched, 20.6 pTPM)
- HAVCR1: (group enriched, 69.7 pTPM)
- HNF1B: (group enriched, 131.9 pTPM)
- HOGA1: (cancer enhanced, 61.1 pTPM)
- HOXA3: (cancer enhanced, 33.4 pTPM)
- HS3ST2: (cancer enhanced, 4.8 pTPM)
- HSPB2: (cancer enhanced, 68.6 pTPM)
- IGFBP6: (cancer enhanced, 525.1 pTPM)
- IGFN1: (group enriched, 5.0 pTPM)
- IQCJ-SCHIP1: (cancer enhanced, 74.5 pTPM)
- IQUB: (cancer enhanced, 2.3 pTPM)
- ITGAD: (cancer enhanced, 1.6 pTPM)
- ITGB8: (cancer enhanced, 111.5 pTPM)
- ITM2B: (cancer enhanced, 1616.6 pTPM)
- KCNJ1: (group enriched, 14.0 pTPM)
- KCNJ13: (group enriched, 3.8 pTPM)
- KCNJ15: (cancer enhanced, 102.3 pTPM)
- KCNJ16: (group enriched, 148.5 pTPM)
- KCNJ4: (group enriched, 2.4 pTPM)
- KCNT2: (cancer enhanced, 1.3 pTPM)
- KCNV1: (cancer enriched, 2.7 pTPM)
- KCP: (cancer enriched, 19.0 pTPM)
- KCTD16: (cancer enhanced, 1.7 pTPM)
- KCTD4: (cancer enhanced, 1.8 pTPM)
- KHK: (group enriched, 25.0 pTPM)
- KIF12: (cancer enhanced, 96.3 pTPM)
- KL: (group enriched, 28.3 pTPM)
- KLHDC7A: (cancer enhanced, 21.5 pTPM)
- KRT222: (cancer enhanced, 1.5 pTPM)
- LDHD: (group enriched, 54.3 pTPM)
- LGALS2: (group enriched, 123.7 pTPM)
- LIAT1: (cancer enhanced, 16.5 pTPM)
- LIPC: (group enriched, 73.6 pTPM)
- LNP1 (leukemia NUP98 fusion partner 1): (cancer enhanced, 18.8 pTPM)
- LOC128092247 (solute carrier family 4 member 2 upstream open reading frame): (cancer enriched, 2.0 pTPM)
- LOC128125814: (cancer enhanced, 5.2 pTPM)
- LRFN5: (group enriched, 1.7 pTPM)
- LRP2: (cancer enhanced, 25.7 pTPM)
- LRRC19: (group enriched, 14.3 pTPM)
- LRRC36: (cancer enhanced, 1.6 pTPM)
- LRRK2: (group enriched, 40.1 pTPM)
- LRRN4: (group enriched, 45.6 pTPM)
- LYG1: (group enriched, 109.3 pTPM)
- MAL: (group enriched, 423.0 pTPM)
- MASP1: (group enriched, 22.8 pTPM)
- MCCD1: (group enriched, 1.9 pTPM)
- METTL27: (cancer enriched, 64.4 pTPM)
- MIOX: (group enriched, 199.7 pTPM)
- MRGPRE: (group enriched, 1.3 pTPM)
- MTCL3: (cancer enhanced, 2.0 pTPM)
- MYH8: (cancer enhanced, 1.1 pTPM)
- MYL3: (cancer enhanced, 43.6 pTPM)
- MYO7B (myosin VIIB): (group enriched, 15.8 pTPM)
- MYOM3: (cancer enhanced, 34.2 pTPM)
- NAT8: (group enriched, 294.0 pTPM)
- NEFL: (cancer enhanced, 84.9 pTPM)
- NEFM (neurofilament medium chain): (cancer enhanced, 16.3 pTPM)
- NHERF4: (cancer enhanced, 6.6 pTPM)
- NLGN1: (group enriched, 7.1 pTPM)
- NMRK2: (cancer enhanced, 131.4 pTPM)
- NOL4: (group enriched, 2.4 pTPM)
- NPR1 (natriuretic peptide receptor 1): (group enriched, 21.3 pTPM)
- NR1H4: (group enriched, 37.4 pTPM)
- OGDHL: (group enriched, 149.8 pTPM)
- PAPLN: (cancer enhanced, 52.4 pTPM)
- PAPPA: (cancer enhanced, 6.0 pTPM)
- PAPPA2 (pappalysin 2): (group enriched, 5.7 pTPM)
- PATE4: (group enriched, 2.8 pTPM)
- PAX2: (cancer enhanced, 68.5 pTPM)
- PDZK1: (cancer enhanced, 190.7 pTPM)
- PDZK1IP1: (cancer enhanced, 1568.5 pTPM)
- PF4V1: (group enriched, 6.1 pTPM)
- PGGHG: (cancer enhanced, 119.3 pTPM)
- PHYHIPL: (group enriched, 19.3 pTPM)
- PIGR: (cancer enhanced, 881.6 pTPM)
- PKD2L1 (polycystin 2 like 1, transient receptor potential cation channel): (cancer enhanced, 5.7 pTPM)
- PKHD1: (group enriched, 12.8 pTPM)
- PLEKHH2: (cancer enriched, 26.7 pTPM)
- PLPPR5: (group enriched, 2.5 pTPM)
- POU3F3: (group enriched, 58.5 pTPM)
- PPARGC1A: (group enriched, 23.7 pTPM)
- PPP1R1A: (cancer enhanced, 66.9 pTPM)
- PTCHD4: (group enriched, 4.0 pTPM)
- PTH1R: (cancer enriched, 141.0 pTPM)
- PTPRD: (cancer enhanced, 6.3 pTPM)
- PTPRO: (group enriched, 7.1 pTPM)
- PURG: (group enriched, 1.5 pTPM)
- QRFPR: (group enriched, 10.8 pTPM)
- RBM20 (RNA binding motif protein 20): (cancer enhanced, 2.2 pTPM)
- RBP5: (group enriched, 113.0 pTPM)
- RDH5: (cancer enhanced, 39.8 pTPM)
- RELN: (cancer enhanced, 3.8 pTPM)
- RHEX: (cancer enhanced, 130.9 pTPM)
- RIPPLY1: (cancer enriched, 26.6 pTPM)
- RSPH14: (cancer enhanced, 20.0 pTPM)
- SCIN: (group enriched, 95.5 pTPM)
- SEC14L6: (group enriched, 21.8 pTPM)
- SH3GL2: (group enriched, 6.0 pTPM)
- SHISA3: (group enriched, 14.3 pTPM)
- SHMT1: (cancer enhanced, 88.9 pTPM)
- SIM1: (group enriched, 3.3 pTPM)
- SLC10A2 (solute carrier family 10 member 2): (group enriched, 4.8 pTPM)
- SLC12A1: (group enriched, 6.3 pTPM)
- SLC12A3: (group enriched, 9.1 pTPM)
- SLC13A1: (group enriched, 25.6 pTPM)
- SLC16A12 (solute carrier family 16 member 12): (cancer enhanced, 25.0 pTPM)
- SLC16A4: (cancer enhanced, 63.7 pTPM)
- SLC16A9: (cancer enhanced, 45.9 pTPM)
- SLC17A1: (cancer enhanced, 44.3 pTPM)
- SLC17A3: (group enriched, 134.6 pTPM)
- SLC22A11: (group enriched, 46.7 pTPM)
- SLC22A12: (group enriched, 36.5 pTPM)
- SLC22A13 (solute carrier family 22 member 13): (cancer enhanced, 1.6 pTPM)
- SLC22A2: (group enriched, 107.1 pTPM)
- SLC22A24: (cancer enhanced, 1.8 pTPM)
- SLC22A6: (group enriched, 54.9 pTPM)
- SLC22A8: (cancer enhanced, 5.4 pTPM)
- SLC23A1: (group enriched, 9.6 pTPM)
- SLC28A1: (cancer enhanced, 48.5 pTPM)
- SLC2A9: (cancer enhanced, 33.8 pTPM)
- SLC34A1: (group enriched, 3.6 pTPM)
- SLC3A1: (group enriched, 490.6 pTPM)
- SLC47A1: (cancer enhanced, 101.5 pTPM)
- SLC47A2: (group enriched, 42.5 pTPM)
- SLC4A4: (group enriched, 26.3 pTPM)
- SLC51B: (cancer enhanced, 18.2 pTPM)
- SLC5A10: (group enriched, 20.5 pTPM)
- SLC5A2: (cancer enhanced, 2.6 pTPM)
- SLC6A12: (cancer enhanced, 28.6 pTPM)
- SLC6A13: (group enriched, 88.0 pTPM)
- SLC6A18 (solute carrier family 6 member 18): (group enriched, 3.8 pTPM)
- SLC6A19: (group enriched, 7.3 pTPM)
- SLC6A20: (cancer enhanced, 16.5 pTPM)
- SLC7A13: (cancer enhanced, 1.1 pTPM)
- SLC7A9: (group enriched, 7.2 pTPM)
- SLCO4C1: (group enriched, 71.8 pTPM)
- SLITRK4: (group enriched, 7.2 pTPM)
- SMIM32: (cancer enriched, 37.3 pTPM)
- SMTNL2: (group enriched, 38.1 pTPM)
- SOSTDC1: (cancer enriched, 169.4 pTPM)
- SPAG6: (cancer enhanced, 5.9 pTPM)
- SPMIP1: (cancer enhanced, 7.2 pTPM)
- SPNS3: (cancer enhanced, 1.7 pTPM)
- SPP1: (cancer enhanced, 6722.3 pTPM)
- SPX: (group enriched, 37.6 pTPM)
- SULT1C4: (cancer enhanced, 144.6 pTPM)
- SYPL2: (group enriched, 10.2 pTPM)
- TFPI2: (group enriched, 484.0 pTPM)
- TINAG: (group enriched, 36.6 pTPM)
- TMEM130: (cancer enhanced, 27.8 pTPM)
- TMEM139: (cancer enhanced, 43.6 pTPM)
- TMEM178B: (cancer enhanced, 9.7 pTPM)
- TMEM252: (cancer enriched, 136.9 pTPM)
- TMEM82: (cancer enhanced, 17.5 pTPM)
- TNFRSF11B (TNF receptor superfamily member 11b): (cancer enhanced, 81.8 pTPM)
- TNFSF12-TNFSF13: (cancer enhanced, 13.4 pTPM)
- TPK1: (cancer enriched, 36.1 pTPM)
- TRABD2B: (group enriched, 25.9 pTPM)
- TRAV30: (group enriched, 8.6 pTPM)
- TRBV7-3: (cancer enhanced, 1.3 pTPM)
- TRIM55: (group enriched, 6.7 pTPM)
- TRPM3: (cancer enhanced, 3.7 pTPM)
- TSPAN33: (cancer enhanced, 45.4 pTPM)
- TUNAR: (group enriched, 8.9 pTPM)
- UGT1A6: (cancer enhanced, 124.4 pTPM)
- UGT1A9: (group enriched, 43.6 pTPM)
- UGT2A3: (cancer enhanced, 1.2 pTPM)
- UGT2B7: (group enriched, 254.1 pTPM)
- UGT3A1: (group enriched, 9.5 pTPM)
- UNC5CL: (cancer enhanced, 33.8 pTPM)
- UNC5D: (cancer enhanced, 3.1 pTPM)
- UPP2: (group enriched, 1.3 pTPM)
- VCAM1 (vascular cell adhesion molecule 1): (group enriched, 234.3 pTPM)
- VSTM2A: (group enriched, 16.3 pTPM)
- VSTM2L (V-set and transmembrane domain containing 2 like): (group enriched, 35.1 pTPM)
- WFDC12: (group enriched, 8.5 pTPM)
- XKR4: (cancer enhanced, 1.0 pTPM)
- ZNF385B: (cancer enhanced, 30.7 pTPM)
- ZPLD1: (cancer enhanced, 3.0 pTPM)

Gene class: Elevated expression in Kidney Renal Papillary Cell Carcinoma (TCGA) (cancer)
